Organism: Homo sapiens
Source: Rat Genome Database disease ontology annotations
Evidence codes: IAGP association of genotype and phenotype

Genes annotated directly (2):
- DICER1 (dicer 1, ribonuclease III): IAGP from ClinVar PMID:27993330
- TP53 (tumor protein p53): IAGP from ClinVar PMID:16007150

Disease: central nervous system mesenchymal non-meningothelial tumor
A central nervous system cancer that is characterized by mesenchymal tumors within the CNS that develops from meninges, has material basis in abnormally proliferating cells derives from mesoderm.
Identifier: DOID:502
Synonyms: central nervous system mesenchymal non-meningothelial tumour; non-meningothelial mesenchymal tumor; non-meningothelial mesenchymal tumour
Parent terms: is a central nervous system cancer
